Malignant neoplasm of skin
Homo sapiens, DisGeNET, curated associations

UMLS: C0007114
Class: Neoplastic Process

Associated genes (59):
- TP53 (tumor protein p53): score 0.60; CTD; 1 papers
- ERCC2 (ERCC excision repair 2, TFIIH core complex helicase subunit): score 0.40; CTD; 1 papers
- PTGS2 (prostaglandin-endoperoxide synthase 2): score 0.40; CTD; 3 papers
- XPA (XPA, DNA damage recognition and repair factor): score 0.38; CTD; 2 papers
- HRAS (HRas proto-oncogene, GTPase): score 0.35; CTD; 7 papers
- NFE2L2 (NFE2 like bZIP transcription factor 2): score 0.35; CTD; 1 papers
- GSTT1 (glutathione S-transferase theta 1): score 0.34; CTD; 1 papers
- NOTCH1 (notch receptor 1): score 0.33; CTD; 1 papers
- PPARD (peroxisome proliferator activated receptor delta): score 0.33; CTD; 2 papers
- PTCH1 (patched 1): score 0.33; CTD; 1 papers
- XRCC3 (X-ray repair cross complementing 3): score 0.33; CTD; 2 papers
- AQP3 (aquaporin 3 (Gill blood group)): score 0.32; CTD; 1 papers
- HIF1A (hypoxia inducible factor 1 subunit alpha): score 0.32; CTD; 1 papers
- TYR (tyrosinase): score 0.32; CTD; 1 papers
- AKT1 (AKT serine/threonine kinase 1): score 0.31; CTD; 1 papers
- ASIP (agouti signaling protein): score 0.31; CTD; 1 papers
- CEBPA (CCAAT enhancer binding protein alpha): score 0.31; CTD; 1 papers
- EPHX1 (epoxide hydrolase 1): score 0.31; CTD; 1 papers
- ERBB3 (erb-b2 receptor tyrosine kinase 3): score 0.31; CGI; 0 papers
- IGF1 (insulin like growth factor 1): score 0.31; CTD; 1 papers
- MMP9 (matrix metallopeptidase 9): score 0.31; CTD; 1 papers
- ODC1 (ornithine decarboxylase 1): score 0.31; CTD; 2 papers
- SOD2 (superoxide dismutase 2): score 0.31; CTD; 4 papers
- SP1 (Sp1 transcription factor): score 0.31; CTD; 1 papers
- TGFB1 (transforming growth factor beta 1): score 0.31; CTD; 1 papers
- POT1 (protection of telomeres 1): score 0.31; CTD; 1 papers
- HCAR2 (hydroxycarboxylic acid receptor 2): score 0.31; CTD; 1 papers
- AIRE (autoimmune regulator): score 0.30; CTD; 1 papers
- CASP8 (caspase 8): score 0.30; CTD; 1 papers
- CASP10 (caspase 10): score 0.30; CTD; 1 papers
- CSF3 (colony stimulating factor 3): score 0.30; CTD; 1 papers
- CSNK2A1 (casein kinase 2 alpha 1): score 0.30; CTD; 1 papers
- CSNK2A2 (casein kinase 2 alpha 2): score 0.30; CTD; 1 papers
- CSNK2B (casein kinase 2 beta): score 0.30; CTD; 1 papers
- ERBB4 (erb-b2 receptor tyrosine kinase 4): score 0.30; CTD; 1 papers
- PTK2B (protein tyrosine kinase 2 beta): score 0.30; CTD; 1 papers
- FLT1 (fms related receptor tyrosine kinase 1): score 0.30; CTD; 1 papers
- GJA1 (gap junction protein alpha 1): score 0.30; CTD; 1 papers
- GJB2 (gap junction protein beta 2): score 0.30; CTD; 1 papers
- GJB5 (gap junction protein beta 5): score 0.30; CTD; 1 papers
- GLI2 (GLI family zinc finger 2): score 0.30; CTD; 1 papers
- GYPA (glycophorin A (MNS blood group)): score 0.30; CTD; 1 papers
- IGF1R (insulin like growth factor 1 receptor): score 0.30; CTD; 1 papers
- IL1A (interleukin 1 alpha): score 0.30; CTD; 1 papers
- IVL (involucrin): score 0.30; CTD; 1 papers
- KIT (KIT proto-oncogene, receptor tyrosine kinase): score 0.30; CGI; 0 papers
- KRT1 (keratin 1): score 0.30; CTD; 1 papers
- KRT10 (keratin 10): score 0.30; CTD; 1 papers
- KRT17 (keratin 17): score 0.30; CTD; 1 papers
- LORICRIN (loricrin cornified envelope precursor protein): score 0.30; CTD; 1 papers
- NOTCH2 (notch receptor 2): score 0.30; CTD; 1 papers
- NOTCH3 (notch receptor 3): score 0.30; CTD; 1 papers
- NOTCH4 (notch receptor 4): score 0.30; CTD; 1 papers
- NPPA (natriuretic peptide A): score 0.30; CTD; 1 papers
- POLE (DNA polymerase epsilon, catalytic subunit): score 0.30; CGI; 0 papers
- RELA (RELA proto-oncogene, NF-kB subunit): score 0.30; CTD; 1 papers
- SMO (smoothened, frizzled class receptor): score 0.30; CTD; 1 papers
- TGFBR1 (transforming growth factor beta receptor 1): score 0.30; CTD; 1 papers
- HCAR3 (hydroxycarboxylic acid receptor 3): score 0.30; CTD; 1 papers
